GO term: NuRD complex
Species: Caenorhabditis elegans
Database: Gene Ontology annotations
Description: An approximately 2 MDa multi-subunit complex that exhibits ATP-dependent chromatin remodeling activity in addition to histone deacetylase (HDAC) activity, and has been shown to establish transcriptional repression of a number of target genes in vertebrates, invertebrates and fungi. Amongst its subunits, the NuRD complex contains histone deacetylases, histone binding proteins and Mi-2-like proteins.
Identifier: GO:0016581
Synonyms: NRD complex; nucleosome remodeling and histone deacetylation complex
Parent terms: is a histone deacetylase complex; is a transcription regulator complex; is a CHD-type complex
Aspect: cellular component
Evidence codes: IBA biological aspect of ancestor; IDA direct assay; IMP mutant phenotype; IPI physical interaction; ISS sequence or structural similarity

Genes annotated directly (11):
- chd-3 (Chromodomain-helicase-DNA-binding protein 3 homolog): part of, ISS
- dcp-66 (Transcription factor dcp-66): part of, IMP PMID:32789178; IBA
- egl-27 (Egg-laying defective protein 27;GATA-type domain-containing protein): part of, ISS PMID:10226007
- hda-1 (Histone deacetylase 1): part of, IPI with let-418, mep-1, pie-1 PMID:12507426; IMP PMID:32789178; IBA
- hda-2 (Putative histone deacetylase 2): part of, IBA
- hda-3 (Histone deacetylase): part of, IBA
- let-418 (Protein let-418): part of, ISS PMID:17466968
- lin-40 (DIOX_N domain-containing protein;ELM2 domain-containing protein): part of, IDA PMID:32789178; IBA
- lin-53 (putative histone-binding protein lin-53): part of, IMP PMID:32789178; IBA
- rad-54.L2 (Helicase ARIP4;Helicase ATP-binding domain-containing protein): part of, ISS PMID:25567989
- rba-1 (putative histone-binding protein rba-1): part of, IBA
